Gene list: monocarboxylic acid biosynthetic process (GO:0072330)
Species: Danio rerio
Database: FishEnrichr library GO Biological Process 2018
Set type: genes annotated to a Gene Ontology biological process

Genes (13):
aclyb gad1b asns acsm3 asnsd1 rdh10a cbr4 agxtb gad2 aclya cyp7a1 cyp7b1 cyp39a1
